# coenzyme Q10 deficiency disease

Organism: Drosophila melanogaster
Source: Alliance of Genome Resources disease annotations
Evidence codes: IEA electronic annotation

A mitochondrial metabolism disease that is characterized by a deficiency of CoQ10 resulting from reduced biosynthesis.

Associated genes (6):
- Coq2 (Coenzyme Q biosynthesis protein 2): implicated via orthology, IEA based on COQ2 (Sce)
- Pdss2 (Decaprenyl diphosphate synthase subunit 2): implicated via orthology, IEA based on Pdss2 (Mmu)
- Coq9 (Coenzyme Q9): implicated via orthology, IEA based on COQ9 (Sce), Coq9 (Mmu)
- Coq5 (Coenzyme Q5): implicated via orthology, IEA based on COQ5 (Sce)
- Coq4 (Coenzyme Q4): implicated via orthology, IEA based on COQ4 (Sce)
- Coq8 (Coenzyme Q8): implicated, CEA (P{KK107966}unspecified) PMID:35139868; CEA (PBac{UAS-Coq8.L520.MYC}unspecified) PMID:35139868; CEA (PBac{UAS-Coq8.I295P.MYC}unspecified) PMID:35139868 | implicated via orthology, IEA based on COQ8 (Sce)

Further genes annotated to more specific terms (3):
- Coq6 (Coenzyme Q6)
- qless (qless)
- Coq7 (Coenzyme Q7)

Identifier: DOID:0050730
Synonyms: coenzyme Q deficiency; CoQ Deficiency; primary coenzyme Q10 deficiency; primary CoQ10 deficiency; ubiquinone deficiency
Parent terms: is a mitochondrial metabolism disease; is a Ataxia; is a Muscle Weakness
Child terms with annotated genes: primary coenzyme Q10 deficiency 1 (1); primary coenzyme Q10 deficiency 2 (1); primary coenzyme Q10 deficiency 3 (1); primary coenzyme Q10 deficiency 4 (1); primary coenzyme Q10 deficiency 5 (1); primary coenzyme Q10 deficiency 6 (1); primary coenzyme Q10 deficiency 7 (1); primary coenzyme Q10 deficiency 8 (1); primary coenzyme Q10 deficiency 9 (1)
